Focal epithelial hyperplasia
Homo sapiens, miEAA, MNDR precursor

microRNAs (544):
hsa-let-7c, hsa-mir-33b, hsa-mir-224, hsa-mir-452, hsa-mir-375, hsa-mir-885, hsa-mir-196a-2, hsa-mir-592, hsa-mir-1915, hsa-mir-1302-2, hsa-mir-1302-7, hsa-mir-550a-3, hsa-mir-711, hsa-mir-1233-1, hsa-mir-335, hsa-mir-7-2, hsa-mir-1202, hsa-mir-1305, hsa-mir-488, hsa-mir-491, hsa-mir-103a-2, hsa-mir-152, hsa-mir-197, hsa-mir-92a-2, hsa-mir-668,
hsa-mir-655, hsa-mir-3130-1, hsa-mir-378i, hsa-mir-124-2, hsa-mir-135a-2, hsa-mir-320b-1, hsa-mir-1256, hsa-mir-642a, hsa-mir-340, hsa-mir-9-1, hsa-mir-544b, hsa-mir-561, hsa-mir-337, hsa-mir-519a-1, hsa-mir-378a, hsa-mir-378b, hsa-mir-128-1, hsa-mir-190b, hsa-mir-591, hsa-mir-513b, hsa-mir-144, hsa-mir-148a, hsa-mir-525, hsa-mir-944, hsa-mir-2355,
hsa-mir-374b, hsa-mir-646, hsa-mir-449b, hsa-mir-372, hsa-mir-572, hsa-mir-151b, hsa-mir-648, hsa-mir-1181, hsa-mir-107, hsa-mir-4257, hsa-mir-15b, hsa-mir-633, hsa-mir-489, hsa-mir-147a, hsa-mir-599, hsa-mir-16-1, hsa-mir-1296, hsa-mir-133a-2, hsa-mir-520f, hsa-mir-1471, hsa-mir-145, hsa-mir-217, hsa-mir-376b, hsa-mir-218-1, hsa-mir-423,
hsa-mir-346, hsa-mir-1246, hsa-mir-545, hsa-mir-542, hsa-mir-1227, hsa-mir-27a, hsa-mir-519d, hsa-mir-378g, hsa-mir-214, hsa-mir-671, hsa-mir-510, hsa-mir-100, hsa-mir-499b, hsa-mir-222, hsa-mir-621, hsa-mir-483, hsa-mir-3163, hsa-mir-640, hsa-mir-769, hsa-mir-24-2, hsa-mir-153-2, hsa-mir-507, hsa-mir-502, hsa-mir-200b, hsa-mir-602,
hsa-mir-598, hsa-mir-3179-1, hsa-mir-367, hsa-mir-550b-1, hsa-mir-138-2, hsa-mir-92b, hsa-mir-208b, hsa-mir-500b, hsa-mir-516a-1, hsa-mir-105-1, hsa-mir-514a-3, hsa-mir-150, hsa-mir-188, hsa-mir-935, hsa-mir-1286, hsa-let-7b, hsa-mir-378f, hsa-mir-1301, hsa-mir-10b, hsa-mir-320c-1, hsa-mir-433, hsa-mir-328, hsa-mir-577, hsa-mir-744, hsa-mir-196a-1,
hsa-mir-211, hsa-mir-202, hsa-mir-210, hsa-mir-522, hsa-mir-27b, hsa-mir-95, hsa-mir-524, hsa-mir-329-1, hsa-mir-151a, hsa-mir-512-1, hsa-mir-30d, hsa-let-7f-1, hsa-mir-18a, hsa-mir-378e, hsa-mir-382, hsa-let-7g, hsa-mir-450a-2, hsa-mir-485, hsa-mir-381, hsa-mir-487a, hsa-mir-101-1, hsa-mir-300, hsa-mir-124-1, hsa-mir-138-1, hsa-mir-371a,
hsa-mir-17, hsa-mir-601, hsa-mir-663b, hsa-mir-1260a, hsa-mir-378d-1, hsa-mir-513a-2, hsa-mir-422a, hsa-mir-105-2, hsa-mir-657, hsa-mir-129-2, hsa-mir-320a, hsa-mir-383, hsa-mir-767, hsa-mir-518b, hsa-mir-584, hsa-mir-22, hsa-mir-583, hsa-mir-938, hsa-mir-611, hsa-mir-200a, hsa-mir-205, hsa-mir-450b, hsa-mir-1-1, hsa-mir-223, hsa-mir-873,
hsa-mir-661, hsa-mir-298, hsa-mir-338, hsa-mir-551a, hsa-mir-1234, hsa-mir-216a, hsa-mir-125a, hsa-mir-519b, hsa-mir-544a, hsa-mir-1229, hsa-mir-603, hsa-mir-500a, hsa-mir-125b-2, hsa-mir-345, hsa-mir-302d, hsa-mir-302f, hsa-mir-302a, hsa-mir-564, hsa-mir-139, hsa-mir-296, hsa-mir-181a-1, hsa-mir-125b-1, hsa-mir-548b, hsa-mir-101-2, hsa-mir-548a-3,
hsa-mir-3151, hsa-mir-490, hsa-mir-539, hsa-mir-28, hsa-mir-1322, hsa-mir-1287, hsa-mir-519c, hsa-mir-215, hsa-mir-548c, hsa-mir-424, hsa-mir-7-1, hsa-mir-34b, hsa-mir-605, hsa-mir-1236, hsa-mir-595, hsa-mir-509-3, hsa-mir-320e, hsa-mir-34c, hsa-mir-376c, hsa-mir-19b-1, hsa-mir-1303, hsa-mir-376a-1, hsa-mir-1224, hsa-mir-654, hsa-mir-106b,
hsa-mir-7-3, hsa-mir-10a, hsa-mir-550b-2, hsa-mir-128-2, hsa-mir-575, hsa-mir-378h, hsa-mir-548a-1, hsa-mir-616, hsa-let-7d, hsa-mir-3130-2, hsa-mir-9-2, hsa-mir-449c, hsa-mir-622, hsa-mir-146b, hsa-mir-451b, hsa-mir-520h, hsa-mir-362, hsa-mir-30b, hsa-mir-29b-2, hsa-mir-33a, hsa-mir-718, hsa-mir-96, hsa-mir-320b-2, hsa-mir-647, hsa-mir-1207,
hsa-mir-569, hsa-mir-127, hsa-mir-1302-4, hsa-mir-662, hsa-mir-4306, hsa-mir-19b-2, hsa-mir-1233-2, hsa-mir-373, hsa-mir-638, hsa-mir-199a-1, hsa-mir-136, hsa-mir-518e, hsa-mir-339, hsa-mir-133b, hsa-mir-550a-2, hsa-mir-23a, hsa-mir-450a-1, hsa-mir-9-3, hsa-mir-135b, hsa-mir-499a, hsa-mir-183, hsa-mir-758, hsa-mir-632, hsa-mir-571, hsa-mir-122,
hsa-mir-26a-1, hsa-mir-132, hsa-mir-498, hsa-mir-608, hsa-mir-552, hsa-mir-519a-2, hsa-mir-766, hsa-mir-627, hsa-mir-760, hsa-mir-513a-1, hsa-mir-449a, hsa-mir-378c, hsa-mir-99b, hsa-mir-297, hsa-mir-192, hsa-mir-518a-1, hsa-mir-1180, hsa-mir-431, hsa-mir-495, hsa-mir-548d-2, hsa-mir-590, hsa-mir-508, hsa-mir-625, hsa-mir-370, hsa-mir-520e,
hsa-mir-1-2, hsa-mir-379, hsa-mir-516b-1, hsa-mir-515-2, hsa-mir-103a-1, hsa-mir-30c-2, hsa-mir-1302-5, hsa-mir-1247, hsa-mir-1245b, hsa-mir-20b, hsa-mir-624, hsa-mir-516a-2, hsa-mir-509-1, hsa-mir-520a, hsa-mir-1285-2, hsa-mir-342, hsa-mir-548d-1, hsa-mir-182, hsa-mir-617, hsa-mir-410, hsa-mir-384, hsa-mir-1271, hsa-mir-3148, hsa-mir-527, hsa-mir-421,
hsa-mir-204, hsa-mir-129-1, hsa-mir-3196, hsa-mir-933, hsa-mir-425, hsa-mir-1258, hsa-mir-1179, hsa-mir-922, hsa-mir-30a, hsa-mir-593, hsa-mir-26b, hsa-mir-874, hsa-mir-190a, hsa-mir-194-1, hsa-mir-31, hsa-mir-181a-2, hsa-mir-637, hsa-mir-32, hsa-mir-589, hsa-mir-185, hsa-mir-147b, hsa-mir-432, hsa-mir-1290, hsa-mir-652, hsa-mir-574,
hsa-mir-520b, hsa-mir-519e, hsa-mir-526b, hsa-mir-124-3, hsa-mir-494, hsa-mir-596, hsa-mir-149, hsa-mir-299, hsa-mir-126, hsa-mir-1285-1, hsa-mir-142, hsa-mir-181d, hsa-mir-106a, hsa-mir-514a-1, hsa-mir-1302-3, hsa-mir-582, hsa-mir-521-1, hsa-mir-708, hsa-mir-377, hsa-mir-1323, hsa-mir-429, hsa-mir-196b, hsa-mir-143, hsa-mir-1245a, hsa-mir-134,
hsa-mir-331, hsa-mir-941-1, hsa-mir-181b-2, hsa-mir-511, hsa-mir-130b, hsa-mir-501, hsa-mir-630, hsa-mir-612, hsa-mir-199b, hsa-mir-99a, hsa-mir-567, hsa-mir-518c, hsa-mir-369, hsa-mir-520g, hsa-mir-221, hsa-mir-520c, hsa-mir-320d-2, hsa-mir-140, hsa-mir-29a, hsa-mir-98, hsa-mir-29c, hsa-mir-1231, hsa-mir-518a-2, hsa-mir-1228, hsa-mir-454,
hsa-mir-302e, hsa-mir-516b-2, hsa-mir-614, hsa-mir-29b-1, hsa-mir-141, hsa-mir-521-2, hsa-mir-636, hsa-mir-146a, hsa-mir-517c, hsa-mir-526a-1, hsa-mir-148b, hsa-mir-154, hsa-let-7a-1, hsa-mir-361, hsa-mir-514a-2, hsa-mir-181c, hsa-mir-200c, hsa-mir-505, hsa-mir-181b-1, hsa-mir-548a-2, hsa-mir-3179-3, hsa-mir-515-1, hsa-mir-635, hsa-mir-199a-2, hsa-mir-324,
hsa-mir-2110, hsa-mir-675, hsa-mir-329-2, hsa-mir-487b, hsa-mir-26a-2, hsa-mir-365b, hsa-mir-942, hsa-let-7i, hsa-mir-218-2, hsa-mir-497, hsa-mir-212, hsa-mir-484, hsa-mir-2861, hsa-mir-629, hsa-mir-1249, hsa-mir-193a, hsa-mir-619, hsa-mir-130a, hsa-mir-451a, hsa-mir-941-4, hsa-mir-641, hsa-mir-378d-2, hsa-mir-323a, hsa-mir-23b, hsa-mir-216b,
hsa-mir-302b, hsa-mir-155, hsa-mir-198, hsa-mir-187, hsa-mir-1299, hsa-mir-532, hsa-mir-642b, hsa-mir-301a, hsa-mir-1302-1, hsa-mir-1266, hsa-mir-374a, hsa-mir-3186, hsa-mir-92a-1, hsa-mir-520d, hsa-mir-1469, hsa-mir-325, hsa-mir-1297, hsa-mir-504, hsa-mir-600, hsa-mir-1275, hsa-mir-133a-1, hsa-mir-30c-1, hsa-mir-301b, hsa-mir-194-2, hsa-mir-3179-2,
hsa-mir-509-2, hsa-mir-941-3, hsa-let-7e, hsa-mir-409, hsa-mir-660, hsa-mir-135a-1, hsa-mir-365a, hsa-mir-1183, hsa-mir-3940, hsa-mir-302c, hsa-mir-363, hsa-mir-193b, hsa-mir-523, hsa-mir-658, hsa-mir-765, hsa-let-7f-2, hsa-mir-663a, hsa-mir-195, hsa-mir-455, hsa-mir-19a, hsa-mir-557, hsa-mir-153-1, hsa-mir-20a, hsa-mir-610, hsa-mir-615,
hsa-mir-208a, hsa-mir-1909, hsa-mir-186, hsa-mir-103b-1, hsa-mir-326, hsa-mir-24-1, hsa-mir-1302-8, hsa-mir-320d-1, hsa-mir-323b, hsa-mir-493, hsa-mir-34a, hsa-let-7a-2, hsa-mir-570, hsa-mir-1827, hsa-mir-513c, hsa-mir-518f, hsa-mir-16-2, hsa-mir-15a, hsa-mir-25, hsa-mir-93, hsa-mir-492, hsa-mir-550a-1, hsa-let-7a-3, hsa-mir-506, hsa-mir-21,
hsa-mir-512-2, hsa-mir-30e, hsa-mir-503, hsa-mir-411, hsa-mir-1273c, hsa-mir-1293, hsa-mir-191, hsa-mir-320c-2, hsa-mir-659, hsa-mir-376a-2, hsa-mir-628, hsa-mir-1302-6, hsa-mir-448, hsa-mir-103b-2, hsa-mir-330, hsa-mir-526a-2, hsa-mir-517a, hsa-mir-18b, hsa-mir-650
